Organism: Homo sapiens
Source: Enrichr library Jensen TISSUES
Set type: genes or proteins expressed in a tissue or cell type
Resource: http://tissues.jensenlab.org/

Genes (20):
BMP1, RMRP, MSL2, TMED2, KAZN, GORASP2, CHIT1, MGAM, COPE, LORICRIN, SCEL, TCERG1, MYOM1, CCR10, CHIA, GOSR2, PDE6A, NUTM1, GORASP1, KRT78

Gene list: Exoskeleton
